# Mitochondrial respiratory chain complex assembly factors (MC-AF)

Organism: Drosophila melanogaster
Source: FlyBase gene groups

Mitochondrial respiratory chain complex i assembly factors (MCI-AF) (21):
- 140up (upstream of RpII140)
- CG11722 (uncharacterized protein)
- CG13392 (uncharacterized protein)
- CG15653 (uncharacterized protein)
- CG17726 (uncharacterized protein)
- CG31913 (uncharacterized protein)
- CG3270 (uncharacterized protein)
- CG34229 (uncharacterized protein)
- CG4042 (uncharacterized protein)
- CG42380 (uncharacterized protein)
- CG43346 (uncharacterized protein)
- CG4627 (uncharacterized protein)
- CG5569 (uncharacterized protein)
- CG7506 (uncharacterized protein)
- CG8067 (uncharacterized protein)
- CIA30 (Complex I intermediate-associated protein, 30 kDa)
- ECSIT (ECSIT)
- Egm (Enigma)
- l(2)37Bb (lethal (2) 37Bb)
- Nubpl (NUBP iron-sulfur cluster assembly factor, mitochondrial)
- sicily (severe impairment of CI with lengthened youth)

Mitochondrial respiratory chain complex iii assembly factors (MCIII-AF) (9):
Bcs1, CG15386, CG30373, CG34150, CG46459, sloth1, sloth2, Ttc19, Uqcc1

Mitochondrial respiratory chain complex ii assembly factors (MCII-AF) (5):
CG14757 Sdhaf3 Sirup CG12895 CG15283

Mitochondrial respiratory chain complex iv assembly factors (MCIV-AF) (24):
- Ccdc56 (Coiled-coil domain containing 56)
- Cep89 (Centrosomal protein 89kDa)
- CG11562 (uncharacterized protein)
- CG12935 (uncharacterized protein)
- CG13018 (uncharacterized protein)
- CG14483 (uncharacterized protein)
- CG15653 (uncharacterized protein)
- CG17776 (uncharacterized protein)
- CG17996 (uncharacterized protein)
- CG31913 (uncharacterized protein)
- CG34242 (uncharacterized protein)
- CG4186 (uncharacterized protein)
- CG42375 (uncharacterized protein)
- CG42376 (uncharacterized protein)
- CG42496 (uncharacterized protein)
- CG44194 (uncharacterized protein)
- CG4942 (uncharacterized protein)
- Coa7 (Cytochrome c oxidase assembly factor 7)
- Cox11 (Cytochrome c oxidase copper chaperone COX11)
- Cox17 (Cytochrome c oxidase copper chaperone COX17)
- l(3)87Df (lethal (3) 87Df)
- l(3)neo43 (lethal (3) neo43)
- Scox (Synthesis of cytochrome c oxidase)
- Surf1 (Surfeit 1)

Mitochondrial respirasome assembly factors (MCR-AF) (4):
CG11825, CG12107, CG17734, CG9921

Identifier: FBgg0002035
Parent terms: subgroup of Mitochondrial oxphos complex assembly factors (OXP-AF)
Child terms with annotated genes: Mitochondrial respiratory chain complex i assembly factors (MCI-AF) (21); Mitochondrial respiratory chain complex iii assembly factors (MCIII-AF) (9); Mitochondrial respiratory chain complex ii assembly factors (MCII-AF) (5); Mitochondrial respiratory chain complex iv assembly factors (MCIV-AF) (24); Mitochondrial respirasome assembly factors (MCR-AF) (4)
